Organism: Homo sapiens
Source: Harmonizome dataset TargetScan Predicted Conserved microRNA Targets
Set type: microRNA
Association: target gene-microRNA associations predicted using conserved miRNA seed sequences
Measurement: association by computational motif search

Genes (273):
UBE2Q2, ZNRF2, CARD10, GPR6, TBPL1, SNX3, ANAPC1, NBL1, MICOS10-NBL1, EGLN2, IQGAP1, PDS5A, ADGRA2, GGACT, FOXP1, G3BP2, WASF3, NR2C2, NPR3, CECR2, MNAT1, SMCR8, RCAN1, ADGRL3, DNAJB2,
GSK3B, FNDC5, SULF2, KIF13A, DIP2B, KLF8, KPNA6, AP3M1, ST8SIA4, GAREM2, STARD9, FRK, TMEM37, SLC45A3, KPNA3, CTCF, PTCD3, GPER1, NF1, LIMK1, TMEM132E, NETO1, SNX17, ENC1, NAAA,
GNS, KIAA1549, CHD1, EFCAB14, PDIA3, PPP3R1, GLG1, SUN2, KLHL2, UVRAG, VCF1, CDC37L1, NFIA, YIF1B, RAB1A, TNRC6B, RBM3, RBBP6, SEPTIN6, TLCD3B, FCRL4, ARID4A, SHC3, ERCC6, SLC71A2,
TMEM266, MCM7, PITPNA, STX3, ZBTB8A, DLGAP1, ARHGEF12, NRAS, MRTFB, RBMS2, POGLUT1, MTF1, HIF1AN, GOPC, RC3H1, PBX3, ADGRL2, PPP1R10, SCAMP2, TMEM64, SRGAP1, SSH2, SOX6, ANKRD44, CSMD3,
FNDC4, CDV3, CPEB2, E2F3, PDE4D, LSM14B, TJAP1, PPP6R3, CAMTA2, CLASP2, DNAJA2, NDRG2, SPON1, ENO2, MSC, ANKFY1, MAP7D3, KHNYN, TMSB10, CAV1, PHC3, CDC42SE1, CTRL, ITGA5, PCSK7,
KCNJ2, TENM3, ARHGEF7, SMAD5, SMG1, CDIN1, COXFA4L3, ANKRD11, SNX27, TANC2, SELENOT, IKZF2, PIANP, VSNL1, ZC3H12B, ARID4B, TPM4, RAPGEF6, GDAP2, AKAP11, SLC12A5, PKD1, GSPT1, PIK3R3, STRN,
VPS45, ZZZ3, PLPPR5, NUAK1, CASK, THY1, RALGDS, PURB, SLC49A4, RAB11FIP4, NPNT, ST3GAL5, TFDP1, MAP3K20, CSNK1G2, LRCH1, ZFAND5, AHI1, AHDC1, MIER3, L1CAM, TNRC6A, NR2C2AP, SEPHS2, NAT9,
RHOQ, ADRB1, FOXK2, MYO10, KCNJ5-AS1, ABHD8, ZYX, CAMK2G, CHRM2, CITED2, BEND3, NLGN3, ELK4, GPCPD1, AKT1, CD248, CDON, VAPB, RORA, MBNL1, TRIQK, PCYOX1, TCF12, SLC18A3, GLCE,
DMWD, CGN, NPLOC4, CC2D1B, NRIP3, NLN, MAPKBP1, DLG2, FMR1, ZFP36L1, ZFHX4, PRCD, RNF157, PEG10, VMA21, SMYD1, JDP2, ZNF436, DPYSL5, MAP3K11, TPBGL, RAB8B, RAP2B, SPTBN1, CDC42BPB,
MAT2A, JOSD1, PARD6B, PCDH17, SIK1, EHD2, TXLNA, SHISA6, MATR3, ZNF385A, ABL2, ATXN3, GPR85, SPRY3, PODNL1, CTDSP2, RGS7BP, DCTN5, BMP8A, JCAD, ZNF282, PTGR3, DYRK1A, SLC8A1, BCL2L2,
NEDD4L, LUZP1, DDX3X, MAF, ZNF148, KCMF1, ANKRD52, BCAT1, TAOK1, RNF44, NFIB, MNT, CTNND1, GATAD2B, TEAD1, UTP25, PAPPA, TRABD2B, NDOR1, GRIK3, TEF, NXF1, PACSIN1

Gene set: hsa-miR-3944-5p
Link: http://www.targetscan.org/cgi-bin/targetscan/vert_70/targetscan.cgi?mirg=hsa-miR-3944-5p
